# Top 500 upregulated genes in mouse liver with SARS-CoV-2 infection (Day 3) from GEO GSE162113

Organism: Mus musculus
Source: Enrichr library COVID-19 Related Gene Sets 2021
Set type: gene sets from coronavirus studies: infection signatures, host interactors and screen hits
Resource: https://maayanlab.cloud/covid19/

Genes (402):
Abcg5, Abcg8, Acp5, Acvr1b, Acy1, Adar, Adora1, Aifm2, Alpk1, Amdhd2, Amigo2, Angel2, Ankrd12, Anxa7, Ap4m1, Aqp11, Arhgap11a, Arhgap30, Arhgef10l, Arid5a, Arl8a, Asb2, Atg2a, Atp6v0d2, Azin2,
B3galt1, Bak1, Bcl2l11, Bco1, Bhlhe41, Bid, Bin3, Birc5, Blnk, Bmf, Bmp7, Bmper, Bnip3, Brap, Brip1, Bst2, C1qa, C1qb, C1qc, C4a, Cabin1, Card10, Ccna2, Ccnd1, Ccne1,
Cd14, Cd274, Cd300lf, Cd52, Cd68, Cdc20, Cdca3, Cdk1, Cdk19, Cdt1, Cenpe, Cep57l1, Cfp, Chaf1b, Chchd2l2, Ciart, Cldn14, Clec4f, Clmn, Cln6, Cmpk2, Cnot12, Cntrl, Cobl, Coq10b,
Coq8b, Coro1a, Coro1b, Cpeb1, Cpt1a, Cry2, Csf1, Csf2rb, Csk, Ctbs, Ctsd, Ctss, Cyb561, Cyp26b1, Dact1, Dbp, Dck, Dclre1a, Dclre1c, Dctpp1, Ddx60, Dedd2, Dennd1c, Dhcr24, Dhfr,
Dhx35, Dhx58, Dnajc10, Dnmt3a, Dock2, Eda2r, Efhd2, Efr3b, Eif2ak2, Enpp1, Enpp2, Epb41, Epha1, Ermp1, Erf, Evl, Fam76a, Fancd2, Fbf1, Fcer1g, Fgfrl1, Fnip2, Foxa3, Fzd4, Fzd6,
Gbp3, Gbp5, Gbp6, Gbp7, Gfra1, Gins2, Gmnn, Gnat1, Gnl1, Gpcpd1, Gpr146, Gpr155, Gprc5c, Grem2, Grina, Grn, Gss, Gys2, Gzma, Hcar2, Hck, Hcls1, Herc6, Hexa, Hic1,
Hmgb2, Hmgcr, Hmmr, Hook2, Hp, Hps4, Hunk, Ifi27, Ifi35, Ifi44, Ifih1, Ifit1, Ifit2, Ifit3, Ifitm3, Ifngr2, Ift122, Ift74, Igfbp4, Il17rb, Il1rn, Ipo5, Irf5, Irf7, Irf8,
Irf9, Isg15, Itgb2, Jaml, Kdsr, Kif20a, Kif20b, Kiz, Klhdc7a, Klhl24, Klrk1, Knstrn, Lamc1, Laptm5, Lars2, Lcn2, Lfng, Lgals3bp, Lima1, Lipe, Lmo7, Lonrf1, Lrat, Lrg1, Lrp4,
Lsp1, Ltb, Ltbr, Ly9, Map2k3, Marco, Marveld1, Mcm2, Mcm3, Mcm5, Mcm6, Mgat4a, Micu2, Miip, Mlkl, Mpeg1, Mrgpre, Mms19, Mtbp, Mtor, Mx1, Mx2, Myo18a, Nmi, Nampt,
Neil2, Nek2, Ngef, Nipal1, Nlrc5, Nmrk1, Npc1, Nr1d2, Nr3c2, Nrg4, Nsl1, Ntrk1, Nusap1, Oas2, Oas3, Odf2, Ogfr, Orm2, Osbpl2, P2rx7, P2ry13, P2ry2, Parp10, Parp12, Parp14,
Pcbp4, Pck2, Pcnt, Pcsk4, Pdxk, Per3, Pgpep1, Phc1, Pilra, Plac8, Plbd2, Plekhg5, Plekhg6, Plgrkt, Plpp2, Plscr1, Pml, Pnpla2, Pou2f2, Ppif, Prc1, Mbp, Prg4, Prss8, Prtn3,
Psmb10, Psmb8, Psmb9, Ptpn1, Rasa3, Rbl1, Rbp1, Rcl1, Relb, Rigi, Rilpl2, Rims3, Ripk2, Ripk3, Ripk4, Rnaseh2a, Rnaseh2b, Rnf145, Rnf19b, Rnf213, Rorc, Rsad2, Rtp4, S100a8, Saa1,
Saa2, Sacs, Samd9l, Samhd1, Sat1, Sdc3, Sell, Serpina10, Serpine1, Sfi1, Sh2b3, Sh3bp2, Shisa5, Siae, Siglec1, Sipa1l2, Slc10a3, Slc12a4, Slc15a3, Slc20a1, Slc23a2, Slc2a5, Slc35d1, Slc36a4, Slc37a1,
Slc38a3, Slc41a3, Slc5a6, Slc6a9, Slfn5, Slpi, Smc1b, Snx10, Socs2, Xdh, Sp100, Sp110, Spag5, Spp2, St3gal3, St6gal1, Stap2, Stat1, Steap4, Stk10, Stk35, Sult1a1, Sun1, Sun2, Swap70,
Syne3, Synj2, Sytl1, Tacc3, Tap1, Tapbp, Tbc1d1, Tbc1d30, Tcf3, Tctn2, Tef, Tgfbr2, Tgm1, Themis2, Tlr2, Tlr3, Tmco4, Tmem120a, Tmem51, Tmem86a, Tmem97, Tnfrsf1a, Tnfsf10, Top2a, Tor1a,
Tor1aip1, Tor1b, Tor3a, Trafd1, Trim21, Trim24, Trim26, Tsc22d4, Tspan4, Uap1l1, Uba7, Ube2l6, Uck2, Upp2, Urad, Usb1, Usp18, Vcpkmt, Wdfy4, Wee1, Xaf1, Zbp1, Zbtb22, Zbtb48, Zc3h6,
Zc3hav1, Znfx1

Study: GSE162113
